# positive regulation of extracellular matrix organization (GO:1903055)

Organism: Mus musculus
Source: miEAA, GO Annotations indirect mature

microRNAs (27):
- mmu-miR-10a-5p
- mmu-miR-10b-5p
- mmu-miR-1192
- mmu-miR-129-5p
- mmu-miR-136-5p
- mmu-miR-17-5p
- mmu-miR-1895
- mmu-miR-24-3p
- mmu-miR-290a-5p
- mmu-miR-292a-5p
- mmu-miR-301b-3p
- mmu-miR-3082-5p
- mmu-miR-3097-3p
- mmu-miR-324-3p
- mmu-miR-335-5p
- mmu-miR-339-5p
- mmu-miR-3473d
- mmu-miR-362-5p
- mmu-miR-495-3p
- mmu-miR-509-5p
- mmu-miR-5135
- mmu-miR-539-5p
- mmu-miR-544-5p
- mmu-miR-674-5p
- mmu-miR-706
- mmu-miR-717
- mmu-miR-758-3p
